increased subtelomeric transcript-derived siRNA level
Schizosaccharomyces pombe, PomBase single-locus phenotype annotations

A cell phenotype observed in the vegetative growth phase of the life cycle in which small interfering RNA transcripts derived from subtelomeric regions are present at greater levels than normal.

Identifier: FYPO:0006109
Synonyms: increased accumulation of subtelomeric transcript-derived siRNA; increased level of subtelomeric transcript-derived siRNA; increased subtelomere transcript-derived siRNA level; increased subtelomeric transcript-derived siRNA level during vegetative growth
Parent terms: is a increased siRNA level

Genes whose perturbation gives this phenotype (7):
- exo2 (exonuclease II Exo2): exo2delta (deletion, quantitative PCR) PMID:28404620
- mlo3 (RNA-binding protein Mlo3): mlo3delta (deletion, quantitative PCR) PMID:28404620
- taz1 (telomere length regulator): taz1delta (deletion, quantitative PCR) PMID:28404620
- rrp6 (exosome 3'-5' exoribonuclease subunit Rrp6): rrp6delta (deletion, quantitative PCR) PMID:28404620
- ccr4 (CCR4-Not complex subunit Ccr4): ccr4delta (deletion, quantitative PCR) PMID:28404620
- caf1 (CCR4-NOT core DEDD family RNase subunit Caf1): caf1delta (deletion, quantitative PCR) PMID:28404620
- rpt4 (proteasome regulatory subunit Rpt4): rpt4-1 (amino_acid_mutation, Not assayed or wild type, transcript expression level) PMID:29214404
